developmental and epileptic encephalopathy 57
Homo sapiens, Rat Genome Database disease ontology annotations

A developmental and epileptic encephalopathy characterized by onset in the first days or months of life of refractory multifocal seizures, global developmental delay with hypotonia, variably impaired intellectual development, and poor or absent language that has material basis in heterozygous mutation in the KCNT2 gene on chromosome 1q31.

Identifier: DOID:0080284
Synonyms: DEE57; early infantile epileptic encephalopathy 57; EIEE57; KCNT2-RELATED DISORDER
Parent terms: is a early infantile epileptic encephalopathy; is a autosomal dominant disease; is a developmental and epileptic encephalopathy
Evidence codes: IAGP association of genotype and phenotype

Genes annotated directly (2):
- TRNT1 (tRNA nucleotidyl transferase 1): IAGP from ClinVar PMID:25193871
- KCNT2 (potassium sodium-activated channel subfamily T member 2): IAGP from ClinVar; IAGP from OMIM; IAGP from ClinVar PMID:24166878; 1 more
